Organism: Homo sapiens
Source: Harmonizome dataset GO Cellular Component Annotations 2015
Set type: cellular component

Genes (4):
CD79A, CD79B, JCHAIN, SYK

Gene set: immunoglobulin complex
A protein complex that in its canonical form is composed of two identical immunoglobulin heavy chains and two identical immunoglobulin light chains, held together by disulfide bonds and sometimes complexed with additional proteins. An immunoglobulin complex may be embedded in the plasma membrane or present in the extracellular space, in mucosal areas or other tissues, or circulating in the blood or lymph. (Gene Ontology, GO_0019814)
Link: http://amigo.geneontology.org/amigo/term/GO:0019814
